# NONHSAG049875

Organism: Homo sapiens
Source: miEAA, NPInter mature

microRNAs (10):
- hsa-miR-149-3p
- hsa-miR-186-3p
- hsa-miR-3064-3p
- hsa-miR-326
- hsa-miR-330-3p
- hsa-miR-485-3p
- hsa-miR-6504-3p
- hsa-miR-6884-5p
- hsa-miR-760
- hsa-miR-877-3p
